Disease: mandibuloacral dysplasia type A lipodystrophy
Species: Drosophila melanogaster
Database: Alliance of Genome Resources disease annotations
Description: A mandibuloacral dysplasia that has material basis in homozygous or compound heterozygous mutation in the gene encoding lamin A/C (LMNA) on chromosome 1q22 and that is characterized by growth retardation, craniofacial anomalies with mandibular hypoplasia, skeletal abnormalities with progressive osteolysis of the distal phalanges and clavicles, and pigmentary skin changes. The lipodystrophy is characterized by a marked acral loss of fatty tissue with normal or increased fatty tissue in the neck and trunk.
Identifier: DOID:0081128
Synonyms: Craniomandibular Dermatodysostosis; lipodystrophy type A associated with mandibuloacral dysplasia; MADA; mandibuloacral dysplasia with type A lipodystrophy; mandibuloacral dysplasia with type A lipodystrophy, atypical
Parent terms: is a mandibuloacral dysplasia; is a lipodystrophy; is a Acro-Osteolysis
Evidence codes: IEA electronic annotation

Associated genes (2):
- Lam (Lamin): implicated via orthology, IEA based on LMNA (Hsa)
- LamC (Lamin C): implicated via orthology, IEA based on LMNA (Hsa)
